Organism: Homo sapiens
Source: Harmonizome dataset Reactome Pathways 2024
Set type: pathway
Association: protein-pathway associations from curated pathways
Measurement: association by literature curation

Genes (14):
- EPM2A (EPM2A glucan phosphatase, laforin)
- GBE1 (1,4-alpha-glucan branching enzyme 1)
- GYG1 (glycogenin 1)
- GYG2 (glycogenin 2)
- GYS1 (glycogen synthase 1)
- GYS2 (glycogen synthase 2)
- NHLRC1 (NHL repeat containing E3 ubiquitin protein ligase 1)
- PGM1 (phosphoglucomutase 1)
- PPP1R3C (protein phosphatase 1 regulatory subunit 3C)
- RPS27A (ribosomal protein S27a)
- UBA52 (ubiquitin A-52 residue ribosomal protein fusion product 1)
- UBB (ubiquitin B)
- UBC (ubiquitin C)
- UGP2 (UDP-glucose pyrophosphorylase 2)

Set: Glycogen synthesis
Link: https://reactome.org/PathwayBrowser/#/R-HSA-3322077
